# Hand2 (heart and neural crest derivatives expressed 2)

Organism: Mus musculus
Source: TFLink, small-scale evidence

Targets (6):
- Dlx5 (distal-less homeobox 5): inferred by curator [TRRUST]; PMID 21558373, 29087512
- Msx1 (msh homeobox 1): inferred by curator [TRRUST]; PMID 29087512, 9671575
- Phox2b (paired-like homeobox 2b): inferred by curator [TRRUST]; PMID 21453680, 29087512
- Dbh (dopamine beta hydroxylase): inferred by curator [TRRUST]; PMID 24565998, 29087512
- Runx2 (runt related transcription factor 2): chromatin immunoprecipitation assay, inferred by curator [GTRD, TRRUST]; PMID 19144722, 29087512, 27924024
- Dlx6 (distal-less homeobox 6): chromatin immunoprecipitation assay, inferred by curator [GTRD, TRRUST]; PMID 21558373, 29087512, 27924024
